Organism: Homo sapiens
Source: Human Phenotype Ontology gene annotations

Genes with this phenotype in their diseases (1):
- PDHX (pyruvate dehydrogenase complex component X): Pyruvate dehydrogenase E3-binding protein deficiency (ORPHA:255182, frequent)

Further genes annotated to more specific terms (71):
- ALDH4A1 (aldehyde dehydrogenase 4 family member A1)
- ATP5F1A (ATP synthase F1 subunit alpha)
- ATP5F1D (ATP synthase F1 subunit delta)
- ATP5F1E (ATP synthase F1 subunit epsilon)
- ATP5MK (ATP synthase membrane subunit k)
- ATP5PO (ATP synthase peripheral stalk subunit OSCP)
- ATPAF2 (ATP synthase mitochondrial F1 complex assembly factor 2)
- CA5A (carbonic anhydrase 5A)
- COQ9 (coenzyme Q9)
- COX10 (cytochrome c oxidase assembly factor heme A:farnesyltransferase COX10)
- COX16 (cytochrome c oxidase assembly factor COX16)
- COX18 (cytochrome c oxidase assembly factor COX18)
- COX5A (cytochrome c oxidase subunit 5A)
- COX6B1 (cytochrome c oxidase subunit 6B1)
- COX8A (cytochrome c oxidase subunit 8A)
- DNM1L (dynamin 1L)
- DTYMK (deoxythymidylate kinase)
- FBP1 (fructose-bisphosphatase 1)
- FBXL4 (F-box and leucine rich repeat protein 4)
- FOCAD (focadhesin)
- HS6ST2 (heparan sulfate 6-O-sulfotransferase 2)
- IARS2 (isoleucyl-tRNA synthetase 2, mitochondrial)
- KARS1 (lysyl-tRNA synthetase 1)
- LIG3 (DNA ligase 3)
- LIPT2 (lipoyl(octanoyl) transferase 2)
- LYRM7 (LYR motif containing 7)
- MICOS13 (mitochondrial contact site and cristae organizing system subunit 13)
- MIPEP (mitochondrial intermediate peptidase)
- MRPL3 (mitochondrial ribosomal protein L3)
- MRPL39 (mitochondrial ribosomal protein L39)
- MRPS14 (mitochondrial ribosomal protein S14)
- MRPS2 (mitochondrial ribosomal protein S2)
- MT-ATP6 (mitochondrially encoded ATP synthase 6)
- MT-ATP8 (mitochondrially encoded ATP synthase 8)
- MT-ND1 (mitochondrially encoded NADH dehydrogenase 1)
- MT-ND2 (mitochondrially encoded NADH dehydrogenase 2)
- MT-ND3 (mitochondrially encoded NADH dehydrogenase 3)
- MT-ND4 (mitochondrially encoded NADH dehydrogenase 4)
- MT-ND5 (mitochondrially encoded NADH dehydrogenase 5)
- MT-ND6 (mitochondrially encoded NADH dehydrogenase 6)
- MT-TK (mitochondrially encoded tRNA lysine)
- MT-TL1 (mitochondrially encoded tRNA leucine 1 (UUA/G))
- MT-TV (mitochondrially encoded tRNA valine)
- MT-TW (mitochondrially encoded tRNA tryptophan)
- MTO1 (mitochondrial tRNA translation optimization 1)
- NAGS (N-acetylglutamate synthase)
- NDUFA13 (NADH:ubiquinone oxidoreductase subunit A13)
- NDUFB10 (NADH:ubiquinone oxidoreductase subunit B10)
- NDUFC2 (NADH:ubiquinone oxidoreductase subunit C2)
- NDUFS4 (NADH:ubiquinone oxidoreductase subunit S4)
- NFS1 (NFS1 cysteine desulfurase)
- NGLY1 (N-glycanase 1)
- OPA1 (OPA1 mitochondrial dynamin like GTPase)
- PC (pyruvate carboxylase)
- PDHA1 (pyruvate dehydrogenase E1 subunit alpha 1)
- PDP1 (pyruvate dehydrogenase phosphatase catalytic subunit 1)
- POLG (DNA polymerase gamma, catalytic subunit)
- RRM2B (ribonucleotide reductase regulatory TP53 inducible subunit M2B)
- SCO1 (synthesis of cytochrome C oxidase 1)
- SERAC1 (serine active site containing 1)
- SLC25A13 (solute carrier family 25 member 13)
- SLC25A4 (solute carrier family 25 member 4)
- SLC7A7 (solute carrier family 7 member 7)
- TARS2 (threonyl-tRNA synthetase 2, mitochondrial)
- TEFM (transcription elongation factor, mitochondrial)
- TMEM126B (transmembrane protein 126B)
- TMEM70 (transmembrane protein 70)
- TRMT10C (tRNA methyltransferase 10C, mitochondrial RNase P subunit)
- TYMP (thymidine phosphorylase)
- UQCRC2 (ubiquinol-cytochrome c reductase core protein 2)
- VARS2 (valyl-tRNA synthetase 2, mitochondrial)

Phenotype: Abnormal circulating pyruvate family amino acid concentration
Any deviation from the normal concentration of pyruvate family amino acid in the blood circulation.
Identifier: HP:0010915
Synonyms: Abnormal pyruvate family amino acid level; Abnormality of pyruvate family amino acid metabolism
Parent terms: is a Abnormal circulating proteinogenic amino acid concentration; is a Abnormal circulating proteinogenic amino acid derivative concentration
Child terms with annotated genes: Abnormal circulating alanine concentration (72)
